CD274 (Homo sapiens): relations recorded in MSigDB transcription factor motif sets

CD274 has its expression controlled by ELF1; LEF1; PAX2; PDX1; PTF1A; STAT5A; STAT6.